Organism: Canis lupus familiaris
Source: Gene Ontology annotations
Aspect: molecular function
Evidence codes: IBA biological aspect of ancestor; IEA electronic annotation

Genes annotated directly (2):
- CRHR1: enables, IBA; IEA
- CRHR2: enables, IEA

GO term: corticotropin-releasing hormone receptor activity
Combining with corticotropin-releasing hormone and transmitting the signal to initiate a change in cell activity.
Identifier: GO:0043404
Synonyms: adrenocorticotropin-releasing hormone receptor activity; corticotropin-releasing factor receptor activity; CRF receptor activity; CRH receptor activity
Parent terms: is a signaling receptor activity
